Gene set: lateral medullary reticular group, right
Species: Homo sapiens
Database: Harmonizome dataset Allen Brain Atlas Adult Human Brain Tissue Gene Expression Profiles
Set type: tissue
Association: gene-tissue associations by differential expression of gene across tissues
Measurement: gene expression by microarray

High expression (1142):
DNAJB6, FFAR3, LRRN1, ARMC5, HOXA7, THAP8, EMILIN1, EYA2, MVK, EXOC2, HOXA2, RXRG, ALDOB, TSGA10IP, ASB5, ANO1, GPD1, CHST3, C7, DOLK, VGLL2, LINC02381, RSPO4, HOXA4, HOXA5,
ZNF592, TMEM185B, HSBP1L1, LINC01144, FAM161B, IRAK4, ACTL6A, FAM43A, ACER1, DUX4L3, LOC100240735, GDPD4, FHOD3, PALD1, CSF1, C1orf174, TOM1L2, SALL1, CCL5, SYPL1, HOXB4, IGFBP1, FAR1, EFR3A, HOXD3,
WNT11, SMG9, HOXA3, EMILIN2, POLR2C, KRTAP5-8, TMEM117, TMEM214, NIBAN2, THSD7B, FNTB, SPHK2, PPDPF, HMMR, CCL18, KCNC4, CDHR1, HAGLR, ABHD11, EPCIP, RNASE2CP, SMCO3, CYP3A7, ABTB2, PDP2,
ZNF713, SLC6A9, CPD, FUCA2, FGF7P3, HOXB6, CCNB1, KLHDC8A, SLC22A13, MYBL1, JPT2, ILK, ZNF646, HOXB2, SLC66A3, AKR1B10, HOXD1, GADD45A, TMEM191A, LRP5, CHRM4, HOXB3, TMEM191C, SPACA3, GLRA1,
CPZ, RAB1B, DBX2, LINC01233, FOXI1, LAMP1, SNORC, NAPG, BLVRB, BOK, MRGPRE, PDCD6IP, FLJ12825, SCCPDH, NOBOX, PTPRU, CD48, GJA8, CTSV, NKAPL, HINT3, UBE2D3, TRH, ITGAD, DBH,
RBMS3, ULK4, DHCR24, TLL2, GNA14, DEFB135, HMSD, IMPG1, RHOG, DHX34, RTF2, RAB11B, SIPA1L2, NLRP11, TMEM151A, USH1C, GZMH, DLL4, CD8B, DKFZP434A062, GJC2, SEMA7A, ABITRAM, PTDSS2, FLJ38576,
HAS1, MYO1A, UBE2G1, SLC39A8, KCNS3, SLC35B2, ESRRG, DMRTC2, FGFR2, LOC100240734, NCR1, ELOVL1, ETFBKMT, ELF1, ARHGEF37, EHF, NXPH2, VSIG1, MBOAT1, ANXA3, NDUFS7, ARHGEF5, TMEM170A, CCDC69, KLF2,
TBC1D12, FOXQ1, FOXP4, INGX, DDIT4L, TSKU, RAB7B, FGFBP1, FBP1, TMEM119, SERPINB9P1, FILIP1L, VSTM4, CD28, CNIH1, POM121C, SIRT2, MTMR4, PI16, CLEC10A, MESP2, TSPAN8, USHBP1, SSX5, UBE2Q2,
FA2H, IFIT3, FAAH, PACC1, CGB5, CPB1, ZWILCH, SFTPC, RFFL, ACTG2, QARS, MGAT5, ADGRF1, TTLL8, CRLF2, VEGFC, STON1, SEPTIN10, FXYD3, UGT2B17, MTHFSD, ARRDC4, UBE4A, CRYBA2, QSOX1,
ZBTB47, TFPI, CCT8L2, MDFIC, TESK2, YIF1A, UNC5C, DTNB, GNAI3, CLDN19, SCARB2, SGCD, SNX1, EMC2, DNHD1, UNC13D, FLNC, TGFA, TMEM45B, MRAP, GZMA, PRKCSH, OPRK1, OSR2, TCF7,
KANK4, CCDC163, R3HCC1, MOCOS, SLC28A1, GATM, BICRA, NSUN4, FAN1, DAAM2, NKAIN2, MAPK8, NFKB2, ENPP6, SASH3, ANO8, PGM3, CIMIP5, NDST4, RELL1, BIN3-IT1, CAVIN3, BACE2, OGDH, PRRG4,
FAM234A, RHNO1, KLK6, MMS22L, COL4A4, YBX2, SPTLC2, LMOD2, STBD1, THEMIS2, OSBPL5, ALOX15B, DYRK4, KIF13B, MAPK8IP1, C20orf141, PAQR4, DSP, ZNF234, MYC, RNF13, MOB1A, KRT6C, ST3GAL6, EMC10,
PLPP1, TMEM141, RGPD8, TMPRSS6, SERHL, CXCL8, DIRC1, KIAA1328, RAI14, RASGRP3, LMCD1, NFE2L3, FNTA, KRTAP20-1, ROPN1B, DAZAP2, SIX5, NIPAL4, KRT18, LOC100129852, VSTM2B, OR6Q1, CARD14, PPP1CA, SLC7A14,
PRLH, TNFRSF12A, PRSS53, INTS13, FAF1, CHADL, CUEDC1, CYP11A1, MVB12B, NDUFB10, ARHGAP12, KXD1, SURF2, ROPN1L, ADAM15, CD44, ADAM33, ST14, EML2, COL6A6, PRR22, NACC2, CSE1L, FMO5, S100A4,
CDK18, SLC38A12, NXPH1, GPR62, GALNT15, UGT8, GAL, VWA1, HMG20B, COPA, FAM178B, H2AX, THBS1, RERG, AFAP1-AS1, LTB4R2, ZNF407-AS1, TUBA1C, FGD3, SNX6, LRRC46, IGFLR1, GM2A, ABCG8, TMEM184B,
B3GAT2, ABHD16B, TPH2, TTLL4, ST6GALNAC3, XPNPEP2, TMEM59, ATOSB, TFDP2, LIPE, EFS, UBA3, KRTAP5-10, MARCKSL1, CCNG1, OAS2, PCSK6, EIF3B, C2CD4B, PRR23A, PRR23B, HPN, GLIPR2, TRADD, NTN3,
SNAPIN, PLA1A, LINC03122, LGI3, LOC400099, CLCA4, MUSK, GPAT3, HEATR5A, RASSF8, FMOD, DNAH3, SCARA3, CALCRL, ACSM2A, PODN, PADI2, COX14, GFAP, CYP51A1, H2AC17, FOLH1B, HEY2, MFSD6, LIPA,
FLOT1, OR6C76, RAB9A, FN3K, DNAJC22, SLC35E3, STIMATE, USP29, CPT1A, AGMO, HAPLN2, OR2H2, LINC02907, TMEM255B, EPDR1, CRTAC1, FOXL1, FOXS1, PSMA3, PTGER4P2-CDK2AP2P2, SBSPON, MTHFD2, C19orf25, PTPN20, SOAT2,
LBR, HOXD8, GALNT6, NIPA1, CNTNAP4, RETREG1, OR2T4, VMAC, PDE5A, MOSPD2, CDKN1C, GPR32, TTC4, PLPP4, GPS2, NCAM1, KLF7, SYNM, BACE1, POU4F1, HCN2, CIMAP1B, SCAMP4, MAN1B1-DT, PIGM,
PNKP, RASSF2, STAG3, MYLK, NPC2, ICAM1, GLTP, CD99, NKX2-2, ATL3, MBNL2, PARD6G, OGFRL1, DNM2, KCTD20, ENDOD1, PRR5L, EEA1, NCR2, KCNQ1DN, PLCD3, EOLA2-DT, PPIB, MAG, SKIC3,
ZFP36, FANCL, TF, AKTIP, TMPRSS2, LOC284912, SOD3, ANKRD13C-DT, COL4A3, HACL2, COPZ2, VAMP3, KCNMB1, OTUD7B, HASPIN, DMRT1, AGPAT3, OR6C65, REEP4, PLA2G7, APCDD1L, ESPL1, FAM13C, FCER2, UTS2,
SCRG1, HSPA2, SGCB, DMRT2, TLX1, SSX2B, PACS2, MAP1LC3B, COL3A1, FER1L4, MROH5, FERMT1, SLC9A9, STARD8, FEV, LHPP, SMIM10, SGPL1, CTNNA3, KLF3, VCF1, ARHGEF15, CAPZB, APIP, MUL1,
CRYAB, GINS4, ADAMTS4, LARP4, CCDC166, LINC01554, DMBT1, DSTYK, KLHL6, TMEM217, FBLIM1, PLEKHH1, NFATC1, TMEM63A, TJP2, POLR3D, SLAIN1, STK39, SYT15, ANLN, CRNKL1, SQLE, IRAK1, CABCOCO1, H2BC3,
PRKAA1, NTPCR, ZDHHC1, PIGW, WDR45, TFEB, ZNF683, POLR3G, GCC1, H2AC6, GATC, B3GALT4, ASPRV1, PCDH12, CYTOR, ATP8B3, TEX13B, SIRPD, ARSF, OR9A2, ACVRL1, IFNAR2, RBM11, CLCN3, KRT17P5,
CD2, DYM, F8, IRAK2, CEP104, PITPNA, SH2D2A, REEP3, LAMC3, BCAM, C18orf54, CARNS1, TMEM120A, MOBP, CERS2, TBCB, CFAP97D1, LPAR4, ARHGAP22, OR13C8, DNAI1, S1PR5, NICOL1, NAPSA, SVIP,
DYSF, NPFFR1, SOX7, ST8SIA2, ANKRD44, IRX2, RIPPLY3, NECAP2, COPS5, LCK, RCSD1, ABCA4, LOC401480, APOL3, ELOVL6, ARHGEF10, LYL1, GRM8, SEC14L4, KLC1, PEPD, GFER, RASGEF1B, IFNGR1, S100A6,
ITCH, CSNK1D, HIC1, KIF26A, SANBR, RFPL4A, GULP1, KYNU, FMNL2, PRF1, C21orf91, TMBIM1, MAP3K11, GAB1, PRORP, ABCA2, RHCE, FBXL3, TCP11L2, RGS13, HIPK3, ZFP36L1, SLC9B1, LGALS1, CPED1,
CDC42EP2, GRPEL1, MYL9, SOX13, UVRAG, CTDP1, SYNJ2, KLHL21, SNX22, WWTR1, SHB, TMEM139, SDHCP2, SH3TC2, ELOVL7, SLC2A9, IDH3G, SPAST, NEDD4, BANF1, GLRX3, IFIT2, NXPE3, TRAK2, PSKH2,
PACSIN2, ASAH1, SLC29A3, BTNL9, POLD4, POC1B, C16orf54, FHIP2B, AP1S2, H2AC11, DOCK6, PAFAH1B2, KRT18P55, GJB1, OR8B3, CETP, NPC1, TMEM182, ANP32D, MOG, PAOX, RIGI, CGAS, AK1, NUDT5,
KLF4, HEPACAM, PIGP, TMTC4, FAM174C, PAXIP1-AS2, RNF125, ERLN, PLEKHF2, PEX11G, KCTD21, TMEM123, FAM124A, PROKR1, BCL2L12, MACC1, FUT8-AS1, DNAJA3, PRRG1, IRF8, NFATC4, TRIP12, DNAAF3, OR5AP2, STRN,
NKX6-2, ADO, KLF16, CNP, NIBAN1, DNAJC27, SLC25A29, SLC4A8, COPS2, DEGS1, CPLX1, PLP1, EIF5A2, LRRC8E, NID2, TOM1, FGFBP2, PLCD1, PLXNB1, SORD, TEN1, GAN, FAM171A1, ROM1, MRPL52,
ARMH4, NSL1, NKX6-1, LAMP2, TKTL1, PAQR8, FYCO1, CMTM5, SLC6A4, SSUH2, NRBP2, ACTR10, BTBD19, PSMB9, PTPN6, ZDHHC9, MMP15, DEFB104A, EFNA1, LOC645195, SAR1B, SCAMP2, MYRFL, ACSL1, NTAN1,
ITIH3, SNX24, PLEKHG4B, ANKRD40, PRELID3A, SCNN1B, CHST8, MAB21L2, FAM225A, LINC02908, TCP1, PFKFB3, VAMP1, NT5DC1, SIAH1, HSPB8, GRIK1, FBXO32, ARHGEF16, TERT, DUS3L, SCN11A, BDNF-AS, MXRA7, ERMAP,
KCNJ4, RTP2, PLEKHB1, GRHL3, PSMC5, CPOX, SGK2, SERPINE1, AGTRAP, FAM225B, TRPC2, BCAT1, NCAPD2, RIN3, MATN1-AS1, DAPK2, CYP4F8, PRICKLE3, GNG5, ZNF623, LCA5L, CCL3L1, INPP1, FEZ1, CLIP2,
BAMBI, GOLPH3, SVIL, GP1BA, JAK1, NEFH, TZMP1, MEAK7, PHACTR2, SERTAD4-AS1, NFASC, SLC16A4, UBE2F, DENND2D, RHOA, BLTP3B, LOC339803, GPHB5, PRDX2, SLC5A11, DDX11L2, DNAJC15, TMEM87A, SZRD1, COMT,
PLEKHA4, MGC12916, LILRB2, SRC, RAB8A, HPGDS, SLC14A2, RBP7, SOX2-OT, RDH11, CATIP, FRMD4B, PAQR6, NIPSNAP3A, SFT2D1, MYO9B, TBC1D17, APH1B, TSEN15, DNAJB13, SEMA3B, INO80B, PLEKHA8P1, BBS9, PPP1R14A,
IL2RB, MOGS, TRAF1, OR14C36, IDO1, ZNF488, CCDC13, BOLA2, KRTCAP2, SHROOM4, MIOX, ZMPSTE24, TFG, TMEM273, RNF130, SLC19A3, HRC, CAVIN1, SEMG2, SUMF2, MYO1D, OR10V1, SLC8B1, LRRC10, SIGLEC8,
MYBPC3, ARPIN, WNK1, TNFAIP8, ZNF367, SCGB1D1, LDLRAD4, SERPINB8, LEMD2, IFNA16, PARP14, JOSD2, GUCD1, COX4I2, LDB3, KLHL7, POFUT4, GALNT2, SYT2, FOLH1, PFN1, CRISPLD1, GTPBP10, ZNF385A, PIGT,
ENPP2, ACSBG1, C1orf122, NKX2-8, SLC24A4, BHLHE23, MX2, CFL2, PRSS47P, FUT8, RCL1, RHBDL2, CASC2, ANKRD65, PPIP5K2, SLC16A1, SPP1, TJP1, MCL1, FREY1, RHOB, MYOZ3, COL4A5, SLC27A1, RIOX2,
MED11, POU2AF1, REXO1, EXOC3L1, MYO1F, ATP2A1, LOC648987, DHFR2, LOC145783, MICALL1, SECISBP2L, SLCO3A1, SLC39A9, DEFB132, SLC45A3, MFNG, CHKA, BHLHE41, CPEB1, AKR1B1, TKT, HBE1, GNS, OR11H12, AJM1,
SLC44A1, ATP11A, GLYCTK, KRTAP19-4, LOC729680, ENPP4, FAM74A1, FAM222A, SERINC5, SDHAF3, ZNF707, SLC48A1, LINC02076, OR52R1, SEC14L5, CCDC159, PEDS1, NRG1, PMP22, SLC22A23, FKBP2, LCNL1, PIM3, LOC389199, WASHC5,
INTS1, ABCA9, CSTF2T, STX8, C1orf198, PPIF, PLA2G2D, ATP10B, POLR1A, SVOPL, PTBP1, SLC12A2, IMPDH2, TMBIM4, WIPF1, BCAS1, RFTN2, HSDL2-AS1, LOC100130938, G0S2, CBX3, GLTPD2, TNFRSF21, KANK1, LGI1,
ISCU, PDZD8, IL6, MYG1, OASL, POM121L4P, RNF141, MAGT1, RHOU, TRAFD1, ASB12, LOC644422, EDN3, FN1, AGPAT4-IT1, MYADML2, TRIM59, GAB2, PEX7, ERBB3, CNDP1, GPM6B, GAS6, LHX3, CD93,
ABCD3, ZDHHC14, DCST2, ATP5F1C, PSKH1, CFAP161, TMCC3, FAM181B, FUT7, ONECUT1, PRR29, RAB20, PLA2G12A, IL17REL, SOX17, LMNA, TALDO1, ENTPD1, LZTS2, OAZ3, SURF4, ARL6IP5, AGPAT5, C1QL1, CXCL6,
SELENOP, ASMT, OTULIN, PACSIN3, GEMIN8, PLXNB3, AQP1, SLC7A5, CDT1, KPRP, TTBK2, ZNHIT1, TMEM235, ELOVL2, GSTT1, EFHD2, SLC24A1, ZFP62, LOC440292, C19orf44, TNIP2, PHLDB1, CLDND1, CA5B, DGKQ,
APCDD1, ACER3, RHOBTB2, PPCDC, EVA1B, RAVER1, PSMC3IP, CCSER2, NKX3-1, GLYATL1, PRSS2, GSDMD, ERMP1, ABHD5, DOK3, SEMA4D, BBIP1

Low expression (459):
RIC3, RRAGB, ZFC3H1, DROSHA, INTS3, ZFP82, CDC23, MDN1, THRAP3, TYW2, IRS1, LINC00158, CIBAR1P2, RBMX2, PDE7A, UBN2, TSTD2, LSMEM1, FAM27E5, DOK2, EIF3A, HECTD2, PPRC1, EXOG, DNAJC3-DT,
ZSCAN22, TMOD4, NR2F2-AS1, HAUS3, P2RY11, ERH, PBX1, GRHL1, PHF21B, WFDC5, RAB40AL, CSNK1G1, C12orf43, XKR4, C17orf58, GPHN, AKIP1, DDX55, FASTKD3, FAM53C, GTF3C4, TBL1XR1, TMEM259, CYAT1, UNC79,
GABBR1, CCDC106, HYLS1, LOC645752, YTHDC2, MNT, LINS1, NAF1, SIX6, ZSCAN2, FAM184A, ADGRB3, TMEM215, RBM27, SLF1, TRIB2, GPR19, POLR3GL, PRUNE1, FAM86DP, KIAA0753, LOC727916, EML5, SMIM1, CTSE,
PCDHGA4, RBM26, NT5C3A, C7orf57, ADORA2B, SNHG20, MAPK1IP1L, KDM5B, TAF2, SYT14, PTPRA, KRI1, COLGALT1, PCM1, ASIC4, PEX11A, PCID2, ELAVL1, LTA4H, PILRB, WHAMM, FRRS1L, SYS1, MISO1, PCDHB8,
CNOT6L, YME1L1, OR1N2, CAPN14, SYNPR, ZBTB6, AGL, RPL23AP32, ZNF585B, IPO9, GOLGA6C, SMCR8, TMEM192, AHCTF1, CCDC28B, CEP89, ISL1, REV1, LARP4B, LOC202181, SEZ6, ZNF223, ZSWIM1, MGAT4A, GCDH,
DDX10, CCL1, ZNF329, HINFP, SCFD1, ZFP14, KIT, PCDHB11, RBP2, COP1, PA2G4, PTHLH, ZNF671, RALGAPA2, CWC22, KCNB1, PTPN2, UTP3, WASF3, USP7, RSF1, PMM2, FBXO6, EAF2, SRRD,
SEL1L3, WDR90, WDR17, SLC24A3, GRIA2, DRICH1, SRSF7, ANXA7, ZNF782, ATRX, PROKR2, STX5, NOL4, MMAA, GOLGA2P3Y, CLDND2, NTRK2, RAX2, CIART, CPE, MMADHC, RBM25, VCX3A, RALYL, PPP1R1B,
RPAP1, OR2L8, TRIB1, FLRT1, GAR1, MRTFA, DNAL4, TMEM94, ZNF354A, TRAF3IP2-AS1, VPS45, TDG, ARHGEF33, KCND3, OPCML, EEIG2, PPIL2, TEKTL1, ZNF287, LINC00470, SF3B3, RBBP4, SLC60A2, PTEN, EGFEM1P,
ING2, CCAR1, CPLANE1, PACS1, RLF, RCOR1, C16orf46, CACNG8, ALKBH8, LOC400553, HPD, ERCC8, PRRC2B, GLDC, ZNF653, TNNT1, TBC1D24, AP4B1, PRH1, CC2D2A, JRKL, LONRF1, SCML2, ANKRD54, POTEF,
H4C3, PCDHGB3, CENPT, SLITRK4, ZNF420, MCCC1, POP1, AP4S1, LINC01003, SNTG1, SBF1P1, LOC730268, XPNPEP1, ACVR2A, GAD1, TAS2R10, PHF3, INTS4P2, NYAP2, ZNF212, EIF3H, RAB40A, THAP12, RUSF1, PLPP5,
SMC6, SUGP1, TRARG1, ZFTA, TSC2, THSD7A, C2CD2L, HNRNPD, SLC35B4, FTSJ1, OR1I1, ZNF519, ANAPC4, LIPH, SPATC1, DGKH, TRERF1, POU5F2, INPP4B, ASH1L-AS1, RGL1, YEATS4, ARL5A, PANK2, SLC24A5,
COQ9, SEC16A, PTPN18, PRMT5, CTBP2P4, MIER1, XPO7, COL28A1, NOL11, PCNX1, MTPN, PER2, LOC100128164, UBE2G2, DKFZp434L192, PISD, LAMB1, TMEM158, GID8, SETD2, SLC8A2, ICA1L, ZNF616, LINC00115, NMNAT2,
RIDA, FAM76A, PIM2, THAP4, MSH3, WNT2B, TP53BP1, GABRB2, CES3, ZNF585A, GABRA1, LMAN2L, ITPKC, ZNF583, MAP3K4, EXO5, ZNF337, RNF41, ANKRD16, ZNF236, CSNK1E, DDAH1, GABRB3, ICE1, CBFA2T3,
ZNF781, DTWD1, BRWD3, EPOR, MTCH2, EVPL, EPHB1, ZNF709, CHRND, ZNF512B, WDR3, B3GALT1, CCPG1, ZSCAN12, ZNF426, F2, RASA2, WDCP, XRCC6P5, CA9, DCAF5, DENND4C, GALNT18, DDX20, SSRP1,
L2HGDH, PARP16, CHAMP1, KDM4B, NSD3, SLC51B, ZNF830, LOC440434, GALNT5, CD300LD-AS1, ANKRD27, TTC13, DGKA, CDHR2, ARL3, MTF2, ZNF148, PRKDC, MAGEA2, BOD1L1, CROCC, SLC25A26, FZD3, ANKDD1A, ZNF384,
BLOC1S4, BRD1, HOOK1, PPA2, TARBP2, H4C2, NOP56, FLJ40288, FAM110C, GSTA4, ABI1, TRAPPC11, PPIL6, C11orf86, NR1D1, FBXL6, LOC100132705, SULT1C2, WDR33, DIAPH1, BAZ2A, GBP7, CNKSR2, FRG1, C8orf44,
LOC100287825, CAPS2, PLPBP, FANCG, AXIN2, PLAA, ZNF304, LDHA, PKIG, KHDRBS1, ATP1B4, SLITRK3, HPCA, CTNNB1, LRP8, MZT1, ZNF502, TBX15, TSPOAP1, PLEKHA6, TLE1, TRIM33, ATP23, IFT81, SPIN3,
COQ10A, OTUD3, DUSP11, EI24, LOC100131943, GOLGA6L1, MMS19, MBIP, HSD17B6, SLITRK5, PRSS38, C9orf153, ATAD5, LRPAP1, ZSCAN20, RNF216, SEMA6C, HPCAL1, ATR, HNRNPA3P1, LDHC, ZBED8L, PSMD11, LAX1, FGF10,
ASB7, RNF111, DNAJC30, IRAK1BP1, RFWD3, NRDC, OR2V2, LSM6, UCHL3
